Organism: Homo sapiens
Source: ChEA3 tissue library, osteoblast
Content: genes co-expressed with the factor in samples of this tissue

Co-expressed genes (300):
ACTL7B LRRTM4 RUFY4 ATP4A PRR23B RP11-56P9.10 VCX3A GH1 CATSPERG SRCIN1 TCAM1P FFAR3 OR10H2 PRR20A PRR20B PRR20D PRR20E SALL4P2 GFRA4 CT476828.21 CT476828.5 OR2Y1 RP11-536C10.14 AC068042.1 FAM166AP5
IFNWP15 IGHV3-73 KLF3P2 KRTAP10-10 NANOGP2 NDUFB9P3 OR10H1 OR4L1 OR8A2P RP11-453O22.1 RP11-521P1.1 RP4-614C10.5 ZFYVE9P1 CKBP1 LA16C-60G3.7 PRR20C PCSK5 CDK5P1 TRIM40 BSNDP4 IGLV4-3 OR2Z1 RP11-8P13.1 KRTAP19-2 RP11-185O21.1
RP11-96J19.4 RP11-983G14.5 SSX8P RP11-22N12.2 MUC16 AHCYP5 OR2AT1P APOC2 AC079753.4 IL9RP2 KRTAP10-1 OR51G1 PTK6 KIR2DL4 MRPS36P2 RP11-223J15.2 PPP1R26P4 SYT17 OR7E41P OR8B2 RP11-560A7.1 RP11-822E23.5 UMOD MARK2P11 NOS2P1
RP11-451H23.2 CD300E USP17L11 LRRK1 SGSM1 ADAM20P3 KRT8P19 LCE2C CNN2P3 KRTAP12-1 RP11-432M8.2 RP11-432M8.5 NIFKP8 PGBP CTB-52I2.3 FAM25A HLA-DPA2 OR52A1 RP11-274M17.1 ST13P14 YWHAQP9 CCDC187 KRT8P2 UNC93A CH17-53B9.4
MUC17 RHEX CRYGB RP11-688D15.2 ROCK1P1 SLC44A3-AS1 SIGLEC20P OR2T3 SLC4A1APP2 TAS1R2 CD3D IQANK1 RP11-62G11.1 GPR142 MUC3A TAAR8 GOLGA6L22 OR51C1 RP11-204E4.4 ONECUT1 OR7E25P VN2R3P DUX4L17 AC009299.4 CTB-88F18.2
MS4A4E MUC4 FUT6 CYP17A1 OTOP3 IQCF4P RP13-643D4.1 RP11-342M1.7 C20orf173 MC2R HYAL6P GABRP CST9L VAV1 OR6K6 VPREB1 IGHV3OR16-13 CFAP97D1 IZUMO2 MUC22 AC105443.2 AC113618.2 AC134915.1 BMI1P1 CABP2
ELL2P2 IGKV2-18 KRTAP9-2 OBP2B OR2G1P OR4K16P OR7G2 OR9G3P POLR2LP1 RP11-19N8.6 RP11-419L9.1 RP11-5A11.1 RP4-800O15.3 SPATA16 TRIM51EP ABC7-481722F1.1 AC004006.2 AC005626.3 AC007568.1 AC010518.3 AC011233.2 AC011515.2 AC012497.2 AC068831.12 AC073143.1
AC092646.1 AC093698.4 AC103563.7 AC104843.4 AC114755.2 AC130464.1 ACTR3BP3 ADAM6 AF003529.2 AF238378.7 AGGF1P7 AL133247.3 AL591704.9 AP000350.7 AP000351.4 AP000563.2 AP000641.1 AP000648.6 APOBEC1 ARL2BPP7 ATP5MC1P1 BIRC8 BNIP3P31 BTF3P15 C1QBPP1
C1QL1P1 CARTPT CCT4P1 CEACAM4 CEACAMP3 CH17-118O6.4 CH17-223I5.1 CLEC6A CLRN2 CMB9-14B22.1 CNOT7P2 CT45A2 CT45A8 CTA-150C2.20 CTB-23I7.2 CTB-31C7.3 CTBP2P1 CTC-360J11.6 CTC-447K7.1 CTC-499B15.1 CTD-2014N11.2 CTD-2017D15.1 CTD-2151A2.3 CTD-2267G17.2 CTD-2343P13.1
CTD-2355J17.2 CTHRC1P1 CUL4AP1 CYCSP44 CYP2AC1P CYP4F10P DEFA4 DEFB121 EIF5P2 EXOGP1 FABP3P2 FAM166AP7 FCF1P6 FGF3 FGFR3P5 FOXR2 FTH1P14 FXYD6P2 GAPDHP26 GEMIN8P2 GHC-1077H7.2 GP9 MAS1LP2 GS1-164F24.1 GS1-388B5.6
GS1-466O4.2 GS1-594A7.5 GU182343.1 GU182353.1 HIGD1AP10 HIGD1AP15 HINT2P1 H2BC1 H2BC2P HMGB1P15 HMGB1P32 HMGB3P19 HMGN2P21 HNRNPMP2 HOMER2P2 HSPA8P17 HSPE1P24 IFNL2 IGHEP1 IGHV1-24 IGHV3-13 IGHV3-20 IGHV3-33-2 IGHV3-36 IGHV3-53
IGHV3-71 IGHV4-4 IGHV7-27 IGHVII-1-1 IGHVII-33-1 IGHVII-44-2 IGHVII-60-1 IGHVIII-2-1 IGHVIII-25-1 IGHVIII-67-3 IGKV1D-16 IGKV1D-32 IGKV1OR2-118 IGKV2-19 IGKV2-30 IGKV2-38 IGKV2D-29 IGKV2OR2-2 IGKV2OR2-7 IGKV2OR2-7D IGKV2OR2-8 IGKV3-31 IGKV3D-11 IGKV3D-25 IGKV3OR2-5

Transcription factor: POU6F2 (POU class 6 homeobox 2)
